microtubule-based process
Schizosaccharomyces pombe, Gene Ontology annotations

Any cellular process that depends upon or alters the microtubule cytoskeleton, that part of the cytoskeleton comprising microtubules and their associated proteins.

Identifier: GO:0007017
Parent terms: is a cellular process
Child terms with annotated genes: microtubule cytoskeleton organization (68); microtubule-based movement (52); microtubule organizing center organization (14); meiotic attachment of telomeric heterochromatin to spindle pole body (5); spindle elongation (15); spindle midzone assembly (5)
Aspect: biological process
Evidence codes: IEA electronic annotation

Genes annotated directly: involved in, IEA (6):
gtb1, nda3, atb2, nda2, dlc2, jnm1

Further genes annotated to more specific terms (95):
alp1, alp11, alp14, alp16, alp21, alp4, alp6, alp7, ark1, arp1, arp10, ase1, ask1, bqt1, bqt2, btn1, cam1, cam2, cdc2, cdc31, cdc48, clp1, csi2, cut11, cut7,
dad1, dad2, dad3, dad4, dad5, dam1, dhc1, dic1, dis1, dlc1, dli1, dms1, dnm1, duo1, gfh1, klp2, klp3, klp5, klp6, klp8, klp9, kms2, knk1, mad1, mal3,
mcp1, mcp6, mod21, msd1, mto1, mto2, mug5, myo1, myp2, mzt1, ndc80, nuf2, num1, paa1, pcp1, peg1, pkl1, plo1, ppc89, rap1, rho3, rsp1, sad1, sfi1, spc19,
spc24, spc25, spc34, spg4, spo13, spo15, spo2, spo4, spo6, spo7, SPOM_SPAC1687.14C, ssm4, taz1, tbc1, tea2, tip1, ubx3, wdr8, ypa1, ypa2
